Organism: Homo sapiens
Source: ChEA3 tissue library, brain
Content: genes co-expressed with the factor in samples of this tissue

Co-expressed genes (300):
GPRASP3P1, TCP10L3, HNRNPDL, RP11-456P18.2, SRRM1, SAG, RP11-222O23.1, PRAMEF30P, RP11-321E2.12, RBMY2GP, USP9YP32, USP9YP7, OR8L1P, CDY19P, DEFB105B, RP11-373D7.1, RP11-56L13.4, RBMY2EP, KRTAP9-7, RBMY2AP, RBMY2CP, RBMY2DP, RP11-435I3.1, TRAJ37, OR5AP1P,
RP11-325M4.2, RP11-485B17.5, RP11-468N14.4, GS1-466O4.5, RP11-864G5.8, SEPTIN14P1, AL591704.9, REXO1L4P, RP11-248E9.1, RP11-244C20.2, RP11-524L6.3, TRAJ9, KIR2DS5, XGY1, CTD-2526L21.2, CTD-2267G17.2, RP11-428F18.2, USP9YP12, ZNF736P2Y, IGHVIII-76-1, AC010086.1, PPP1R26P5, CH17-223I5.10, KRTAP25-1, TRBV16,
KRTAP9-10P, RP1-249C1.1, RP1-43O17.2, RNF138P2, IGHVIII-5-2, OR7G15P, USP9YP33, RP11-200A13.3, RP13-644M16.4, RP11-492L8.1, RP11-80N2.2, OR4B2P, RP5-964H19.4, SSX11P, B4GALNT2P1, AC010468.3, RP1-169P22.2, AC007967.2, TSPY25P, RP11-609L23.3, RP5-837O21.8, OR4K13, PUDPP3, RPL37P21, LL22NC03-102D1.16,
TRAJ20, ELOCP24, AC010141.6, RP11-143N13.4, RP1-90J4.2, GEMIN2P1, RP11-932O9.3, OR7G2, MTCYBP8, TSPY12P, RP11-429G17.2, RP11-289E15.1, AC003958.6, RP11-100N3.2, RP11-432M8.4, RP5-1021I20.7, AC009161.1, BRK1P2, RP11-776A13.2, RP11-163I18.2, CTD-2054H24.1, REXO1L6P, OR8U3, ZYXP1, COX6B1P7,
IGKV3-31, RP11-564H18.1, SLC2AXP1, RP11-1O2.2, AC005794.1, RP1-197J16.2, GS1-466O4.2, AC006335.10, IGHVII-53-1, CT47A6, RFPL4AP7, IGKV2-26, SPRR2C, IGKV7-3, IGHV3-50, CTD-3216D2.4, DNAJC19P3, MTND4LP26, IGHVII-65-1, RP6-166C19.17, RP6-166C19.20, RP11-341G2.3, RP11-373F14.2, IGHVIII-26-1, OR1M4P,
RP11-736K12.1, RCC2P2, IGHVIII-67-3, HPRT1P3, RP6-166C19.22, IGLVVI-25-1, IGKV2D-36, RP11-417P24.1, IGKV1D-32, H2ACP1, RP11-1030E3.2, RP11-467N20.6, RP11-27G13.5, RP5-1004I9.2, RAB9AP1, RAB9AP3, RP11-413N13.1, HSFY7P, HSFY8P, RP11-5P18.11, RP11-313I2.8, IGKV2-4, AC007322.5, RP11-448N11.3, IGHJ2P,
RP11-434J24.3, CTC-360J11.6, RP11-697E23.1, IGHV1-14, AL049872.1, TRAJ18, RP11-651H2.1, REXO1L9P, IGHVII-67-1, TUBBP11, AC092601.1, RP11-275O4.4, RP11-32B5.4, DAZ3, IGHD3OR15-3A, IGHD3OR15-3B, CH17-184J24.3, CH17-184J24.4, CH17-220P3.1, CH17-220P3.2, CH17-220P3.3, IGLV3-30, IGHJ1P, GU182360.3, RP11-1437A8.2,
RP11-56L13.6, TSPY16P, KRT18P53, GU182353.5, GU182355.5, AC005042.1, AC006499.9, AC008622.1, AC010518.2, AC011380.1, AC012363.1, AC016734.1, AC022210.1, AC026449.1, AC055866.1, AC063956.1, AC063956.2, AC069499.1, AC073130.2, AC098784.1, AC104581.1, AC105009.1, AL135842.1, AL138751.1, AL158839.1,
AL162426.1, AL356135.1, AP001888.1, CH17-184J24.5, CR759815.1, CR847794.1, CT476828.15, CT476828.7, CT476828.8, GU182339.12, GU182339.6, GU182343.5, GU182347.12, GU182352.6, GU182354.3, GU182354.5, GU182358.3, IGHD1-1, IGHD1-14, IGHD1-20, IGHD1-26, IGHD1-7, IGHD1OR15-1A, IGHD1OR15-1B, IGHD2-15,
IGHD2-2, IGHD2-21, IGHD2-8, IGHD3-16, IGHD3-22, IGHD3-3, IGHD3-9, IGHD4-11, IGHD4-17, IGHD4-23, IGHD4-4, IGHD4OR15-4A, IGHD4OR15-4B, IGHD5-12, IGHD5-18, IGHD5-24, IGHD5-5, IGHD5OR15-5A, IGHD5OR15-5B, IGHD6-13, IGHD6-19, IGHD6-25, IGHD6-6, IGHD7-27, IGHVIII-22-2,
MICG, NMTRS-TGA3-1, RP1-66C13.2, RP11-145M9.2, RP11-157B13.10, RP11-324E6.8, RP11-467N20.8, RP4-655C5.7, RP6-166C19.18, RP6-166C19.23, TEX28P1, TEX28P2, TRBD1, TRDD1, TRDD2, TRDD3, USP9YP24, VN1R105P, WI2-1043J20.1, XXBAC-BCX105G6.11, ZNF736P12Y, IGHD2OR15-2A, IGHD2OR15-2B, MTND3P20, RP11-395E19.5,
ELOCP12, ELOCP6, RP11-453N3.7, RP11-586K12.7, IGLV3-17, IGLJ4, AC018902.1, IGHVIII-67-2, KRTAP9-11P, TSPY21P, AC078974.2, TRBJ2-1, CH17-60O17.4, AC006070.12, RP11-443C10.3, GS1-388B5.8, RP11-646E18.3, IGKV2-18, RP11-147B8.3, RP11-390C19.1, RP11-373F14.1, TSPY18P, TSPY19P, ELOCP35, RPS27AP14

Transcription factor: ZSCAN5A (zinc finger and SCAN domain containing 5A)
